Organism: Canis lupus familiaris
Source: Gene Ontology annotations
Aspect: biological process
Evidence codes: IEA electronic annotation

Genes annotated directly: involved in, IEA (10):
- A0A8I3MJK1
- A0A8I3Q152
- CLDN10 (claudin 10)
- FXYD1
- FXYD2
- FXYD3
- FXYD4
- FXYD5
- FXYD6
- FXYD7

Further genes annotated to more specific terms (156):
KCNE2, RANGRF, KIF5B, PRNP, FKBP1A, NEDD4, KCNIP2, SNTA1, CALHM1, PTPN3, GABRE, SRI, F2R, SCN3B, AKAP6, CCR1, KCNJ6, SLC30A6, STC1, WWP2, KCNJ14, KCNJ12, HAMP, KCNIP3, LOC119880472,
ABCB1, PER1, KCNG3, EFHB, HFE, SPG7, CD19, KCNJ11, A0A8I3N421, CXCL10, SCN1B, SESTD1, CACNG6, UBASH3B, PXK, MYLK, KCNIP4, SARAF, F2, PDPK1, STK39, KCNJ15, ASPH, NKAIN2, SELENON,
CACNA1D, CXCL11, CBARP, NEDD4L, KCNG4, KCNJ13, KCNJ10, ATP1A1, DRD4, CACNG1, FFAR1, PRSS8, EGF, CXCR3, DRD1, TRDN, KCNAB3, DPP10, SLC30A1, ORAI1, KCNQ1, GRM6, FKBP1B, PTK2B, CACNA2D1,
OSR1, TRPV2, GNB2, HTR1B, KCNAB1, DIAPH1, KCNS2, COMMD1, CXCL12, JPH4, PDGFRB, MMP9, CCL3, GRAMD2A, PDGFB, GPER1, SCN5A, KCNJ3, KCNIP1, AHCYL1, TMX1, PKD2, ATP8B1, KCNJ8, DRD2,
HOMER3, HTR1A, INPP5K, NKAIN3, KCNH2, PLCG1, KCNJ9, ACTN2, CASQ2, KCNJ2, WNK1, DPP6, EPB41, P2RX4, KCNJ1, ATP1B1, RYR2, B2M, F2RL3, LGALS3, KCNS1, HOMER1, GCG, AFG3L2, UCP2,
KCNJ16, DLG1, A0A8I3PNY6, NPSR1, KCNE3, CTNNB1, CRACR2A, HRC, CAV1, GRIN3B, PLN, SCN10A, SCN2B, PRKCE, CAV3, CACNB2, SNCA, CASR, NKAIN4, KCNAB2, STOM, AMIGO1, ISCU, MCUB, NKAIN1,
DRD3, WNK2, CASQ1, KCNK16, WNK4, KCNE5

GO term: regulation of monoatomic ion transport
Any process that modulates the frequency, rate or extent of the directed movement of charged atoms or small charged molecules into, out of or within a cell, or between cells, by means of some agent such as a transporter or pore.
Identifier: GO:0043269
Parent terms: is a regulation of transport
Regulates: regulates monoatomic ion transport
Child terms with annotated genes: regulation of metal ion transport (139); regulation of serotonin secretion (2); regulation of monoatomic ion transmembrane transport (112); positive regulation of monoatomic ion transport (60); negative regulation of monoatomic ion transport (31); regulation of monoatomic anion transport (4)
